Set: MP_DECREASED_LY6C_POSITIVE_IMMATURE_NK_CELL_NUMBER
Species: Mus musculus
Database: MSigDB 2026.2.Mm, Mammalian Phenotype Ontology
Description: reduction in the number of immature NK cells expressing the memory marker Ly6C
Exact source: MP:0013669

Members (6):
Spink6, Ube3c, Cog6, Asb2, Bach2, Arhgef1
